Organism: Mus musculus
Source: MSigDB 2026.2.Mm, Mammalian Phenotype Ontology

Members (263):
4921509C19Rik Abcb4 Abcc2 Abcg5 Abcg8 Actl6a Add1 Add2 Adgrf5 Adgrl4 Agfg2 Agtr1a Ahsp Anapc7 Ank1 Ankrd13c Ano4 Ap2a1 Ap2a2 Ap4e1 Arap1 Arhgap30 Arpc1b Asah1 Asxl1
Atp11b Atp13a3 Atp4a Atp6v1b2 Atp8b1 Baz1a Bcl2l11 Bcl2l15 Bin2 Blvra Bola1 Btf3 C1qtnf7 C2cd5 Cap2 Carhsp1 Ccdc57 Cct3 Cdk2ap2 Cep290 Cert1 Chic1 Chp1 Clcnkb Clec10a
Clptm1 Cnppd1 Cog6 Col4a5 Coro1c Cp Cplx4 Cpox Cpq Cript Cttnbp2nl Cxcr2 Dcaf15 Ddx46 Dhfr Dkk1 Dmd Dnajc13 Dnajc7 Dnm2 Dop1a Dtx3 Ebna1bp2 Ecrg4 Efcc1
Ehf Eif2b3 Elavl1 Epb41 Eps15 Ercc3 Erfe Exd1 Exoc6 Fam135a Fbxo10 Fcer1g Fcho2 Fech Fnbp1 Foxn2 Fyttd1 G6pdx Gak Ghrhr Gimap6 Gnptg Gpatch4 Gpi1 Gpr146
Gpr15 Gsto1 Gt(ROSA)26Sor Gtpbp4 Gulo H4c16 Hba-a1 Hbb-bh2 Hbq1a Hdac1 Hemgn Heph Hk1 Hmbox1 Hmbs Hook2 Idh2 Il2ra Ints3 Ints9 Ireb2 Itch Kat2b Kbtbd8 Kcne2
Kctd1 Kctd3 Kit Klf1 Klf14 Lbr Lgmn Lmbrd1 Lpin2 Lrfn2 Lrfn5 Lsm14b Mccc2 Mcmbp Micu1 Mir144 Mir451a Mlx Mmp11 Mon1b Mpp1 Mpv17 Mtmr3 Myl12b Necap2
Nell1 Nemp1 Nkg7 Nsun2 Ntaq1 Nufip2 Oprl1 Osbp Osbpl6 Otoa Pacsin2 Pan3 Panx1 Pate2 Pcdhb10 Pepd Picalm Plbd2 Pld3 Plekha5 Plekhf2 Plpp3 Pofut4 Ppie Ppp1r15a
Ppp2r2b Prkaa1 Prkab1 Prkag1 Prom2 Prpf39 Pxylp1 Pygm Qrich1 R3hcc1l Rab10 Rab11a Rab11b Rab3gap1 Rab3il1 Rab40c Rab5a Rac1 Rai2 Rasa3 Rasgrp3 Rhag Rhbdf1 Rlim Rnaseh2a
Rnf10 Rnf214 Rrbp1 Scfd1 Sepsecs Setd6 Sgms1 Slc11a2 Slc20a1 Slc29a3 Slc40a1 Slc7a1 Smarce1 Smc3 Spring1 Sptb Sqstm1 Stat1 Steap3 Stk35 Stmn3 Stox2 Strn4 Stt3b Stx17
Stx2 Susd1 Tbc1d9b Tcim Tenm1 Tent5c Tfrc Tlk1 Tmem256 Tmprss6 Tomm22 Tomm40 Tpcn1 Trappc10 Trappc9 Tubal3 Txndc11 Txnl1 Ubn2 Ubr7 Uckl1 Unk Usp21 Usp24 Vsig4
Wars1 Wdr38 Wdr41 Wee1 Zc3h7a Zcchc2 Zfp106 Zfp644 Zfp7 Zfp729b Zfyve26 Zmynd8 Zswim1

Set: MP_DECREASED_MEAN_CORPUSCULAR_HEMOGLOBIN
less than the average levels of hemoglobin contained in an erythrocyte
Exact source: MP:0005562
